# Radiologically Isolated Syndrome

Organism: Homo sapiens
Source: Harmonizome dataset DisGeNET Gene-Disease Associations
Set type: disease
Association: gene-disease associations curated from genetic association studies
Measurement: genetic association by data aggregation from genome-wide association and other genetic association studies

Genes (7):
- CHI3L1 (chitinase 3 like 1)
- CISH (cytokine inducible SH2 containing protein)
- CSF2 (colony stimulating factor 2)
- GRN (granulin precursor)
- LAMC2 (laminin subunit gamma 2)
- NEFL (neurofilament light chain)
- RASL12 (RAS like family 12)

Link: https://www.disgenet.org/browser/0/1/0/C4324721
